Phenotype: vesicle maturation defective
Species: Caenorhabditis elegans
Database: WormBase phenotype annotations
Description: Vesicles, including those in cells, cell bodies, or synaptic terminals, do not properly form or maintain an intermediate state, such as remain coated with a clathrin coat.
Identifier: WBPhenotype:0002371
Parent terms: is a presynaptic region morphology variant

Genes whose perturbation gives this phenotype (1):
- unc-26 (Synaptojanin): (allele) WBPaper00004275
